microRNA set: mir-122
Organism: Gallus gallus
Source: miEAA, miRBase Family precursor

microRNAs (2):
- gga-mir-122-1
- gga-mir-122-2
